# budding: increased

Organism: Saccharomyces cerevisiae S288C
Source: Saccharomyces Genome Database phenotype annotations

The formation of a bud, which develops into a daughter cell during asexual reproduction.

Genes whose perturbation gives this phenotype (1):
- CDC28 (cyclin-dependent serine/threonine-protein kinase CDC28): conditional, classical genetics, nocodazole (12μg/ml), increased rebudding after metaphase-arrested cells containing analog-sensitive Cdc28p are treated wi PMID:37690059

Further genes annotated to more specific terms (1):
ISC1

Child terms with annotated genes: budding: increased (nocodazole) (1)
